Oligoclonal Bands
Homo sapiens, Enrichr library PhenGenI Association 2021

Set type: genes mapped to variants associated with a trait
Resource: https://www.ncbi.nlm.nih.gov/gap/phegeni

Genes (13):
- BTNL2 (butyrophilin like 2)
- ELAC1 (elaC ribonuclease Z 1)
- HLA-DQA1 (major histocompatibility complex, class II, DQ alpha 1)
- HLA-DQA2 (major histocompatibility complex, class II, DQ alpha 2)
- HLA-DQB1 (major histocompatibility complex, class II, DQ beta 1)
- HLA-DRA (major histocompatibility complex, class II, DR alpha)
- HLA-DRB1 (major histocompatibility complex, class II, DR beta 1)
- HLA-DRB6 (major histocompatibility complex, class II, DR beta 6 (pseudogene))
- LOC101927027
- MTCO3P1 (MT-CO3 pseudogene 1)
- PRKRA (protein activator of interferon induced protein kinase EIF2AK2)
- SMAD4 (SMAD family member 4)
- SNHG28 (small nucleolar RNA host gene 28)
